# Paget disease of the breast

Organism: Homo sapiens
Source: Enrichr library Rare Diseases GeneRIF ARCHS4 Predictions
Set type: genes associated with a disease
Resource: https://www.ncbi.nlm.nih.gov/gene/about-generif

Genes (200):
ABCC1, ABCD1, ACTN4, ADAM15, AKT1, AKT1S1, ALDH3B2, ANAPC2, ANKRD52, ANXA11, APH1A, ARF3, ARHGEF11, ARHGEF5, ARRDC1, ATP13A3, BCL3, BCL9L, BLTP2, CANT1, CAPN1, CAPNS1, CDC42BPB, CDC42BPG, CDH1,
CENPB, CEP170B, CERS2, CHMP4B, CLDN4, CLPTM1, CLTC, CLUH, CNOT12, CORO1B, CPT1A, CTNNA1, CTNND1, CYB561, DNM2, DVL3, EHD1, EHD4, EIF3B, EIF4G1, ELF4, ELMO3, EPN3, EPS8L2, ERF,
ERGIC1, ESRP2, FAM120A, FBRS, FKBP4, FLII, FLNB, G6PD, GAA, GAK, GALNT3, GANAB, GCN1, GIPC1, GNB2, GPR107, GRHL2, GRINA, GRN, HDGF, HDLBP, HELZ2, HID1, HNRNPUL1, HOXC13,
HSPB1, HUWE1, IER3, IGSF3, INF2, INPPL1, INTS1, IRAK1, ISY1-RAB43, ITPKC, ITPR3, JUP, KDM2A, KDM5C, KRT18, KRT19, KRT8, LAD1, LAMP1, LASP1, LRP10, LRRC59, LSR, MAFK, MAL2,
MAPKAPK2, MARK2, MGAT4B, MOGS, MYH9, MYO1C, MYOF, NACC1, NCOA3, NCOR2, NECTIN2, NFKB2, NHERF1, NHSL3, NIBAN2, NOP9, NUMA1, OGFR, P4HB, PCNX3, PDGFB, PHRF1, PIEZO1, PKM, PKP3,
PLCB3, PLXNB2, PROM2, PRRC2A, PRSS22, PRSS8, PSMD3, PTBP1, PTPA, PTPN1, PXN, RAB1B, RAB25, RAB35, RAB5C, RAD23B, RARG, RPS6KA4, RXRA, S100A11, SACK1H, SBNO2, SCAF1, SCRIB, SDC1,
SDC4, SDF4, SEC16A, SEC61A1, SEMA3F, SEPTIN9, SERINC2, SH3GLB2, SLC2A4RG, SLC39A7, SLC4A2, SLC9A1, SLC9A2, SMARCD2, SMG5, SPDEF, SPINT1, SRC, SSH3, ST14, STARD10, SUPT6H, SZRD1, TACSTD2, TAOK2,
TBC1D9, TBC1D9B, TICAM1, TJP2, TMEM127, TMEM132A, TMEM63B, TNIP1, TNRC18, TPD52L2, TRAF7, TRAPPC10, TRIM25, U2AF2, UBE2Z, UPF1, USP32, VAV2, VPS37C, WDR1, XBP1, ZBTB42, ZC3H12A, ZDHHC5, ZNF217
